XRCC6
Homo sapiens, Enrichr library BioPlex 2017

Set type: proteins that physically interact with the named protein or belong to its complex
Resource: http://bioplex.hms.harvard.edu/

Genes (14):
APLF, H2AX, PARP2, XRCC1, MACROH2A1, CDK5RAP1, XRCC5, CHD1L, SUPT16H, WRN, SSRP1, LIG3, XPC, PARP1
